Cell type: Macrophages, Skeletal muscle
Species: Mus musculus
Database: singleCellBase
Papers: High-Dimensional Single-Cell Cartography Reveals Novel Skeletal Muscle-Resident Cell Populations
Tissue: Skeletal muscle

Markers, PMID 30922843 (3):
- Csf1r (colony stimulating factor 1 receptor)
- Adgre1 (adhesion G protein-coupled receptor E1)
- Itgam (integrin alpha M)
